Structure: tensor veli palatini
Species: Mus musculus
Database: Alliance of Genome Resources curated wild-type expression
Identifier: EMAPA:38095
Parent terms: is a palatal muscle
Aspect: anatomical structure

Genes expressed here (12):
- Etv4 (ets variant 4): (TS22, RNA in situ) PMID:31613912; (TS26, RNA in situ) PMID:31613912; 1 more
- Fgf10 (fibroblast growth factor 10): (TS23, RNA in situ) PMID:28982687
- Gli1 (GLI-Kruppel family member GLI1): (TS22, RNA in situ) PMID:31613912; (TS26, knock-in reporter) PMID:31613912; 4 more
- Fgfr1 (fibroblast growth factor receptor 1): (TS24, RNA in situ) PMID:31613912
- Axin2 (axin 2): (TS24, knock-in reporter) PMID:31613912; (TS26, RNA in situ) PMID:31613912; 4 more
- Casp3 (caspase 3): (TS22, immunohistochemistry) PMID:28982687; (TS23, immunohistochemistry) PMID:28982687
- Fgfr3 (fibroblast growth factor receptor 3): (TS24, RNA in situ) PMID:31613912
- Etv5 (ets variant 5): (TS24, RNA in situ) PMID:31613912; (TS26, RNA in situ) PMID:31613912; 1 more
- Fgfr2 (fibroblast growth factor receptor 2): (TS24, RNA in situ) PMID:31613912
- Fgfr4 (fibroblast growth factor receptor 4): (TS24, RNA in situ) PMID:31613912
- Myod1 (myogenic differentiation 1): (TS22, immunohistochemistry) PMID:28982687; (TS23, immunohistochemistry) PMID:28982687
- Ctnnb1 (catenin beta 1): (TS26, immunohistochemistry) PMID:31613912; (TS24, immunohistochemistry) PMID:31613912; 1 more
